Organism: Gallus gallus
Source: Gene Ontology annotations
Aspect: cellular component
Evidence codes: EXP inferred from experiment; IBA biological aspect of ancestor; IEA electronic annotation; IMP mutant phenotype; ISS sequence or structural similarity; RCA reviewed computational analysis

Genes annotated directly (17):
- TMEM68 (transmembrane protein 68): is active in, ISS | located in, ISS; IEA
- NFE2L1 (nuclear factor, erythroid 2 like 1): located in, ISS; IEA; ISS PMID:24448410; ISS PMID:27528193
- INSIG2 (insulin induced gene 2): is active in, IEA | located in, IEA; ISS
- GNAI3 (G protein subunit alpha i3): colocalizes with, IEA
- VAMP7 (vesicle associated membrane protein 7): located in, IEA; ISS; ISS PMID:16495485
- CEPT1 (choline/ethanolamine phosphotransferase 1): is active in, IBA; IEA | located in, IEA; ISS
- UFL1 (UFM1 specific ligase 1): is active in, IBA; ISS | located in, IEA; ISS
- STARD3 (StAR related lipid transfer domain containing 3): colocalizes with, IBA; IEA
- CDS1 (CDP-diacylglycerol synthase 1): is active in, IBA | located in, ISS
- SLC30A5 (solute carrier family 30 member 5): located in, ISS
- BCL2 (BCL2 apoptosis regulator): is active in, ISS; IEA | located in, ISS; IEA
- DTNBP1 (dystrobrevin binding protein 1): located in, ISS
- NRCAM (neuronal cell adhesion molecule): located in, RCA PMID:2045418
- BVES (blood vessel epicardial substance): located in, IMP PMID:12815060
- MOXD1 (monooxygenase DBH like 1): located in, IEA | part of, IEA
- INSIG1 (insulin induced gene 1): is active in, IEA | located in, IEA; ISS
- DISP3 (dispatched RND transporter family member 3): located in, EXP PMID:19179482; IEA

Genes annotated directly: located in, IEA (382):
SEC16A, RAB43, ERAP1, LNPK, OSBPL7, PIGX, TOR1A, PIGU, KDELR3, PSEN1, WRB, UCHL1, GPER1, PGAP1, STIM1, HMGCR, HM13, CYP1A1, BFAR, VRK2, COX16, LPCAT3, TMEM98, PEX16, MLEC,
SEC61B, TMEM159, CAPNS2, CYP7B1, PIGC, OSBPL5, TMEM174, STX17, PSKH1, C20H20ORF24, PIGY, LRRC8D, FICD, PITPNB, SEC24D, BET1, VAPA, ORMDL3, CREB3L3, GUCY2C, LTC4S, OSBP, G6PC3, MGST2, ALOX5AP,
SEC24A, MAN1B1, BBS5, PIGP, SSR2, PDZD8, ERN2, PNLDC1, LRRC59, G6PC2, ELOVL4, CARD19, SSR1, ATP10B, MOSPD1, ERMP1, G6PC, A0A8V0XJF1, EXT2, A0A8V0XAP5, TAP2, LOC121106452, ATP11A, CYP2J19, OSBPL8,
TEX2L, CYP4A22, DPM2, ERLIN1, RNF43, TRIQK, DIPK1B, SEC63, RNF139, MYORG, ORMDL1, SERINC1, MBOAT1, TMEM147, EXTL2, DUOXA1L, ERG28, SGPL1, CERS6, LRAT, CYP26B1, APOO, ELOVL7, PTGS1, TMPRSS3,
FAM69A, KTN1, MARCHF2, PIGW, SEC24C, ATL1, SEC11C, ATP10A, PTPN1, SEC22C, GORASP2, SLMAP, OCA2, XBP1, ATL2, PANX3, CYP51A1, CYP1A2, DUOXA2, DHCR24, SPTLC1, PLOD2, TEX2, A0A8V0Y1G7, PLD1,
SAR1A, SERAC1, MMGT1, GBA2, SPTSSB, TMX3, AGPAT5L, A0A8V0YI43, POMT2, TAPBP, GPX8, TECR, REEP5, UGT1A1, TMED3, VKORC1, UBAC2, TMX1, DHRS7, SEC23A, AGPAT5, TMED5, CYP21A1, TLR3, POFUT2,
RIC3, CLSTN1, CYP2U1, AGPAT3, CYP2C23b, ALG10, SELENOS, ESYT2, ZW10, FMO3, MOSPD2, LMBR1, CERS5, CYP7A1, CFTR, YIPF5, CERS3, OSBPL3, SEC61G, DIPK1C, OTOF, RASGRP1, EMC6, LOC424491, JPH3,
RETREG3, MBTPS1, HSPA5, LOC770996, LOC100857694, CLSTN3, FZD6, CYP3A4, SHISA5, DAD1, DERL2, GABARAPL2, SRPRB, TMEM39B, FMO4, ALG2, CYP1C1, MTOR, SREBF2, TMEM14A, KCNK16, SORT1, RSAD2, STT3B, TAP1,
PLD4, TLR7, SAR1B, PEMT, CYP26A1, ELOVL6, PLPP2, CREB3L4, LOC107050717, SEC24B, HSP90B1, ATP10D, CERS4, CREB3L1, ERGIC2, NECAB3, CYP4F11, PANX1, CYP2R1, EPHX1L, CYP1B1, RNF180, SRD5A1, VPS13C, TMEM38B,
SEZ6L, P4HTM, CISD1, MCTP1, DHH, CERS4L, CYP2J23, CYBC1, A0A8V0Y4N7, ATG2A, PNPLA7, A0A8V1AFT8, SRD5A2, SEC31B, LMBR1L, USE1, SREBF1, USP19, FLVCR2, PIGA, TMED6, AADAC, CERS2, TRAF3IP3, PIGL,
RHBDF1, TMEM214, ABCB9, DPAGT1, TBXAS1, DLG1, MOGAT2, VMP1, KCNK12, NAT8L, AMFR, EPHX1, ATG9A, SOAT1, ILVBL, CYP2C18, ALG14, ACKR2, MEST, EMC2, ACSL6, EXT1, NOX4, TMED10, ZDHHC2,
REEP6, ZDHHC4, RAB21, FKBP8, A0A8V1A741, ERN1, CYP2C23a, TMEM199, LTAP1, ALG1, LPGAT1, SPTLC3, SRPRA, SEC61A2, A0A8V1A6M7, RHBDD1, STX18, ANKS4B, SERP1, ANXA7, MGST1, HHATL, RNF26, PTGS2, CYP4V2,
RTCB, KLHL14, MFSD2A, CISD2, DST, PIGS, DDRGK1, ATP6AP2, MARCHF6, A0A8V0YW28, SPTSSA, HSD3B1, MAGT1, TMED7, RDH11, RDH10, AGPAT4, EXTL3, UBE2J2, ATF6B, PANX2, ATP8B3, MMP23A, SPTSSBL, EIF2AK3,
ALDH3A2, UBQLN4, TAAR1, STBD1, CYP46A1, CREB3L2, VPS13A, PTDSS2, ATP11C, STIM2, PLPP3, PLD3, DM5L, FLRT2, SAMD8, CYP3A5, TMEM43, TMEM67, FA2H, PMEL, DEGS2, RPN2, TUSC3, EMC3, CYP2C18L,
EMC7, SEC61A1, CDKAL1, RTN4, TMED11, ANKRD13C, CLSTN2, LOC107050103, PNPLA6, SSR3, LTC4SL, ANKLE2, A0A8V0YSP1, EXTL1, SEC11A, PARP16, BNIP1, EGFR, GRAMD4, PDCD6, ABCD4, REEP3, POR, OSBPL6, NSDHL,
ABCB6, UBXN4, TMED2, DOLPP1, ZFYVE1, TMX4, CLCN4

Genes annotated directly: is active in, IEA | located in, IEA (13):
- ZDHHC9 (zinc finger DHHC-type containing 9)
- B3GLCT (beta 3-glucosyltransferase)
- VKORC1L1 (vitamin K epoxide reductase complex subunit 1 like 1)
- DHDDS (dehydrodolichyl diphosphate synthase subunit)
- SQLE (squalene epoxidase)
- RNF170 (ring finger protein 170)
- POMT1 (protein O-mannosyltransferase 1)
- HSD17B12 (hydroxysteroid (17-beta) dehydrogenase 12)
- UXS1 (UDP-glucuronate decarboxylase 1)
- UBE2J1 (ubiquitin conjugating enzyme E2 J1)
- ARV1 (ARV1 homolog, fatty acid homeostasis modulator)
- SRD5A3 (steroid 5 alpha-reductase 3)
- HHAT (hedgehog acyltransferase)

Genes annotated directly: is active in, IBA | located in, IEA (113):
- SLC33A1 (solute carrier family 33 member 1)
- CLCC1 (chloride channel CLIC like 1)
- PIGB (phosphatidylinositol glycan anchor biosynthesis class B)
- JPH1 (junctophilin 1)
- DOLK (dolichol kinase)
- ARL6IP1 (ADP ribosylation factor like GTPase 6 interacting protein 1)
- FDFT1 (farnesyl-diphosphate farnesyltransferase 1)
- ERGIC3 (ERGIC and golgi 3)
- A0A8V0X4H2
- ERLIN2 (ER lipid raft associated 2)
- LOC112533497 (diacylglycerol O-acyltransferase 2-like)
- ERO1A
- ZMPSTE24 (zinc metallopeptidase STE24)
- LRIT1 (leucine rich repeat, Ig-like and transmembrane domains 1)
- MIA3 (MIA family member 3, ER export factor)
- LMAN2L (lectin, mannose binding 2 like)
- TMCO1 (transmembrane and coiled-coil domains 1)
- MLANA (melan-A)
- VMA21 (VMA21 vacuolar H+-ATPase homolog (S. cerevisiae))
- VAPB (VAMP associated protein B and C)
- DPY19L1 (dpy-19 like 1)
- PM5 (pM5 protein)
- WFS1 (wolframin ER transmembrane glycoprotein)
- MOGS (mannosyl-oligosaccharide glucosidase)
- XXYLT1 (xyloside xylosyltransferase 1)
- SLC35G1 (solute carrier family 35 member G1)
- RETREG1 (reticulophagy regulator 1)
- PIGZ (phosphatidylinositol glycan anchor biosynthesis class Z)
- AWAT1 (acyl-CoA wax alcohol acyltransferase 1)
- TM6SF2 (transmembrane 6 superfamily member 2)
- DCSTAMP (dendrocyte expressed seven transmembrane protein)
- ESYT3 (extended synaptotagmin 3)
- SEL1L (SEL1L ERAD E3 ligase adaptor subunit)
- HSD11B1B (hydroxysteroid 11-beta dehydrogenase 1B)
- CANX (calnexin)
- SLC51A (solute carrier family 51 subunit alpha)
- PIGN (phosphatidylinositol glycan anchor biosynthesis class N)
- PREB (prolactin regulatory element binding)
- ESYT1 (extended synaptotagmin 1)
- JAGN1 (jagunal homolog 1)
- ITPR3 (inositol 1,4,5-trisphosphate receptor type 3)
- GHITM (growth hormone inducible transmembrane protein)
- HACD1 (3-hydroxyacyl-CoA dehydratase 1)
- ERO1B
- AUP1 (AUP1 lipid droplet regulating VLDL assembly factor)
- A0A8V0ZVF4
- DERL3 (derlin 3)
- A0A8V0WZF8
- SLC37A1 (solute carrier family 37 member 1)
- RHBDF2 (rhomboid 5 homolog 2)
- GRAMD1B (GRAM domain containing 1B)
- SCD (stearoyl-CoA desaturase)
- MSMO1 (methylsterol monooxygenase 1)
- DPM1 (dolichyl-phosphate mannosyltransferase subunit 1, catalytic)
- A0A8V0X7J4
- NUS1 (NUS1 dehydrodolichyl diphosphate synthase subunit)
- LMF1 (lipase maturation factor 1)
- BCAP29 (B-cell receptor associated protein 29)
- MBOAT4 (membrane bound O-acyltransferase domain containing 4)
- SCD5 (stearoyl-CoA desaturase 5)
- RRBP1 (ribosome binding protein 1)
- ALG12 (ALG12, alpha-1,6-mannosyltransferase)
- ATP13A1 (ATPase 13A1)
- SELENOK (selenoprotein K)
- GRAMD1C (GRAM domain containing 1C)
- POMK (protein-O-mannose kinase)
- GRAMD2 (GRAM domain containing 2)
- CYB5A (cytochrome b5 type A)
- DNAJB12 (DnaJ heat shock protein family (Hsp40) member B12)
- PIGF (phosphatidylinositol glycan anchor biosynthesis class F)
- ERP44
- LOC107057318 (uncharacterized LOC107057318)
- HACD4 (3-hydroxyacyl-CoA dehydratase 4)
- SARAF (store-operated calcium entry associated regulatory factor)
- HERPUD1 (homocysteine inducible ER protein with ubiquitin like domain 1)
- HSD17B2 (hydroxysteroid 17-beta dehydrogenase 2)
- TEX264 (testis expressed 264)
- JPH2 (junctophilin 2)
- DHCR7 (7-dehydrocholesterol reductase)
- DNAJC18 (DnaJ heat shock protein family (Hsp40) member C18)
- ITPR2 (inositol 1,4,5-trisphosphate receptor type 2)
- SEC62 (SEC62 homolog, preprotein translocation factor)
- REEP2 (receptor accessory protein 2)
- DGAT2 (diacylglycerol O-acyltransferase 2)
- SLC35B1 (solute carrier family 35 member B1)
- LOC121106449 (dehydrogenase/reductase SDR family member 9-like)
- ELOVL2 (ELOVL fatty acid elongase 2)
- HSD17B7 (hydroxysteroid 17-beta dehydrogenase 7)
- HPD (4-hydroxyphenylpyruvate dioxygenase)
- ERGIC1 (endoplasmic reticulum-golgi intermediate compartment 1)
- MOGAT1 (monoacylglycerol O-acyltransferase 1)
- RETSAT (retinol saturase)
- SCAP (SREBF chaperone)
- MIA2 (MIA SH3 domain ER export factor 2)
- ALG5 (ALG5 dolichyl-phosphate beta-glucosyltransferase)
- HACD2 (3-hydroxyacyl-CoA dehydratase 2)
- TMBIM4 (transmembrane BAX inhibitor motif containing protein 4)
- ALG9 (ALG9, alpha-1,2-mannosyltransferase)
- SLC27A2 (solute carrier family 27 member 2)
- A0A8V0X287
- YIF1B (Yip1 interacting factor homolog B, membrane trafficking protein)
- DPY19L3 (dpy-19 like 3 (C. elegans))
- DNAJB14 (DnaJ heat shock protein family (Hsp40) member B14)
- SELENOI2 (selenoprotein I 2)
- HSD11B1A (hydroxysteroid 11-beta dehydrogenase 1A)
- MYRF (myelin regulatory factor)
- LMF2 (lipase maturation factor 2)
- TBC1D20 (TBC1 domain family member 20)
- RTN1 (reticulon 1)
- PIGV (phosphatidylinositol glycan anchor biosynthesis class V)
- ITPR1 (inositol 1,4,5-trisphosphate receptor type 1)
- PIGO (phosphatidylinositol glycan anchor biosynthesis class O)
- CLGN (calmegin)

Genes annotated directly: is active in, IBA (38):
FMN1, RETREG2, PGAP2, VTI1B, GOSR2, TMEM258, FAIM2, SLC35B3, ATP13A4, LMAN2, IRAG2, SLC35B2, IRAGL, TMBIM6, PIGG, SELENON, DNAJC25, KDSR, ABHD12B, PEDS1, SLC35B4, CHPT1, LPIN2, SLC27A1, SGPP2,
CALR, CALR3, DPY19L4, MYRFL, TAPT1, FMN2, TMBIM1, SGMS1, CDS2, SGMS2, VTI1A, CH25H, SLC27A6

Genes annotated directly: located in, IEA; ISS (31):
ATP2A2, BECN1, CLPTM1L, DDOST, DIO1, DNAJC16, EMC1, FUT10, FUT11, GPAT3, HAS2, HMOX1, KDELR2, LBR, LMBRD1, MARCHF5, MBOAT2, ORMDL2, PI4K2B, PIGM, PSEN2, PTDSS1, RAB10, RPE65, SEC16B,
SEC31A, SHH, SORL1, SURF4, UBA5, ZFYVE27

Genes annotated directly: is active in, IEA (12):
- AGPAT2 (1-acylglycerol-3-phosphate O-acyltransferase 2)
- CDK5RAP3 (CDK5 regulatory subunit associated protein 3)
- CYP17A1 (cytochrome P450 family 17 subfamily A member 1)
- EEF1A2 (eukaryotic translation elongation factor 1 alpha 2)
- FRRS1L (ferric chelate reductase 1 like)
- HSD17B3 (hydroxysteroid 17-beta dehydrogenase 3)
- RNF144A (ring finger protein 144A)
- SIK2 (salt inducible kinase 2)
- SLC26A9 (solute carrier family 26 member 9)
- STEEP1 (STING1 ER exit protein 1)
- TAB1 (TGF-beta activated kinase 1 (MAP3K7) binding protein 1)
- TMEM260 (transmembrane protein 260)

Genes annotated directly: is active in, IBA; IEA | located in, IEA (5):
- AGMO (alkylglycerol monooxygenase)
- ALG11 (ALG11, alpha-1,2-mannosyltransferase)
- ALG8 (ALG8, alpha-1,3-glucosyltransferase)
- RFT1 (RFT1 homolog)
- SELENOI (selenoprotein I)

Genes annotated directly: is active in, IBA; IEA (5):
BNIP3 ELOVL5 SC5D SLC37A4 TMEM94

Genes annotated directly: is active in, IBA | located in, IEA; ISS (7):
ABHD12, HACD3, NCLN, SLC37A3, TMEM173, TMEM208, WDR83OS

Genes annotated directly: located in, ISS; IEA (26):
- ARL6IP5 (ADP ribosylation factor like GTPase 6 interacting protein 5)
- ATP2A1 (ATPase, Ca++ transporting, cardiac muscle, fast twitch 1)
- ATP2A3
- BSG (basigin)
- DEGS1 (delta 4-desaturase, sphingolipid 1)
- DIO2 (deiodinase, iodothyronine type II)
- EIF5A (eukaryotic translation initiation factor 5A)
- EIF5A2 (eukaryotic translation initiation factor 5A2)
- FLRT3 (fibronectin leucine rich transmembrane protein 3)
- IHH (indian hedgehog)
- LCLAT1 (lysocardiolipin acyltransferase 1)
- MAPKAP1 (mitogen-activated protein kinase associated protein 1)
- MBLAC2 (metallo-beta-lactamase domain containing 2)
- PLN (phospholamban)
- POMGNT2 (protein O-linked mannose N-acetylglucosaminyltransferase 2 (beta 1,4-))
- RAB18 (RAB18, member RAS oncogene family)
- RAB2A (RAB2A, member RAS oncogene family)
- RNF13 (ring finger protein 13)
- RNF5 (ring finger protein 5)
- RPN1 (ribophorin I)
- SEC23B (Sec23 homolog B, coat complex II component)
- SIGMAR1 (sigma non-opioid intracellular receptor 1)
- SLC10A7 (solute carrier family 10 member 7)
- SPCS3 (signal peptidase complex subunit 3)
- TRIM59 (tripartite motif containing 59)
- UBIAD1 (UbiA prenyltransferase domain containing 1)

Genes annotated directly: is active in, IBA | located in, ISS; IEA (6):
- TMEM41B (transmembrane protein 41B)
- SELENOT (selenoprotein T)
- TMEM170A (transmembrane protein 170A)
- SLC39A13 (solute carrier family 39 member 13)
- ALG6 (ALG6, alpha-1,3-glucosyltransferase)
- SEC22B (SEC22 homolog B, vesicle trafficking protein)

Further genes annotated to more specific terms (48):
ALG13 B2M CCDC47 CERS1 EMC8 EPM2A ERLEC1 FAF1 FAF2 FAM105A FAM8A1 FKBP1A FTCD HAS3 LOC101748756 MACO1 MAP3K5 NAPEPLD NOS1 NOS1AP OSTC PDIA3 PGRMC1 PI4KB PIGH
PIGK PIGT PIK3R1 PLOD1 RPL27 RYR2 RYR3 SLC30A7 SPATA5L1 SPPL2A SPPL2C SRL SUCO SYNE2 TAPBPL TMEM38A TMEM97 TRAF2 TRDN UBXN7 UFD1 VCP ZC3H12A

GO term: endoplasmic reticulum membrane
The lipid bilayer surrounding the endoplasmic reticulum.
Identifier: GO:0005789
Synonyms: ER membrane
Parent terms: is a organelle membrane; part of nuclear outer membrane-endoplasmic reticulum membrane network; part of endoplasmic reticulum subcompartment
Child terms with annotated genes: glycosylphosphatidylinositol-N-acetylglucosaminyltransferase (GPI-GnT) complex (5); ER ubiquitin ligase complex (6); signal peptidase complex (4); oligosaccharyltransferase complex (9); fatty acid elongase complex (1); rough endoplasmic reticulum membrane (17); smooth endoplasmic reticulum membrane (4); dolichyl-phosphate-mannose-protein mannosyltransferase complex (2); SREBP-SCAP-Insig complex (3); sarcoplasmic reticulum membrane (20); VCP-NPL4-UFD1 AAA ATPase complex (6); Derlin-1-VIMP complex (1); Derlin-1 retrotranslocation complex (6); extrinsic component of endoplasmic reticulum membrane (1); GPI-anchor transamidase complex (4); MHC class I peptide loading complex (7); UDP-N-acetylglucosamine transferase complex (4); EMC complex (7); lumenal side of endoplasmic reticulum membrane (3); cytoplasmic side of endoplasmic reticulum membrane (18); endoplasmic reticulum tubular network membrane (2); perinuclear endoplasmic reticulum membrane (2); IRE1-TRAF2-ASK1 complex (4)
